Organism: Rattus norvegicus
Source: Rat Genome Database disease ontology annotations
Evidence codes: ISO sequence orthology

Genes annotated directly (1):
- Itch (itchy E3 ubiquitin protein ligase): ISO from OMIM; ISO from ClinVar PMID:20170897

Disease: Multisystem Autoimmune Disease with Facial Dysmorphism
Identifier: DOID:9003687
Synonyms: ADMFD; ITCH-RELATED CONDITION; syndromic multisystem autoimmune disease; SYNDROMIC MULTISYSTEM AUTOIMMUNE DISEASE DUE TO ITCH DEFICIENCY
Parent terms: is a autoimmune disease; is a Craniofacial Abnormalities
